Organism: Homo sapiens
Source: GTRD 20.06 (part 1 of 3)
Method: at least one ChIP-seq meta-cluster of the factor in the promoter, -1000 to +100 bp from the transcription start site

Bound genes (7837):
AAAS, AADAT, AAK1, AANAT, AASDH, AASDHPPT, AATF, ABCA1, ABCA11P, ABCA17P, ABCA3, ABCA4, ABCA5, ABCB10, ABCB8, ABCB9, ABCC4, ABCG1, ABCG2, ABHD13, ABHD14B, ABHD17B, ABHD3, ABHD5, ABI2,
ABITRAM, ABL1, ABLIM1, ABR, ABRAXAS1, ABRAXAS2, ABT1, AC002310.2, AC002310.4, AC002470.1, AC003102.1, AC003991.1, AC004080.2, AC004156.1, AC004771.4, AC004803.1, AC004825.2, AC004895.1, AC004908.2, AC005224.1, AC005229.4, AC005280.1, AC005288.1, AC005332.4, AC005523.1,
AC005614.1, AC005696.1, AC005786.2, AC006116.9, AC006449.6, AC006483.2, AC006511.4, AC007493.2, AC007686.3, AC007950.2, AC008115.1, AC008406.3, AC008443.4, AC008572.1, AC008608.2, AC008622.2, AC008686.1, AC008734.2, AC008735.2, AC008738.1, AC008760.2, AC008763.1, AC009126.1, AC009133.4, AC009403.2,
AC009570.1, AC009812.1, AC009961.1, AC010198.1, AC010271.2, AC010336.1, AC010336.3, AC010654.1, AC010761.2, AC011445.2, AC011468.5, AC011491.3, AC011498.1, AC011731.1, AC011815.1, AC012150.1, AC012150.2, AC012306.2, AC012313.7, AC012313.9, AC012358.3, AC012615.1, AC012676.3, AC013394.1, AC015726.2,
AC015795.1, AC015912.3, AC015967.1, AC016027.1, AC016257.1, AC016405.2, AC016738.1, AC016831.1, AC017083.1, AC017100.1, AC018653.1, AC018926.2, AC019131.1, AC020558.1, AC020659.2, AC020765.2, AC021016.3, AC021549.1, AC022098.2, AC022098.4, AC022364.1, AC022523.1, AC024267.6, AC024575.1, AC025287.2,
AC025442.1, AC025766.1, AC026191.1, AC026202.2, AC026202.3, AC026691.1, AC026785.3, AC027031.2, AC027644.3, AC034102.3, AC044849.1, AC055720.2, AC055811.3, AC064801.1, AC064807.3, AC067750.1, AC068025.1, AC068418.1, AC068473.5, AC068580.1, AC068724.1, AC069148.1, AC073046.1, AC073263.2, AC073508.3,
AC073655.2, AC073842.2, AC074032.1, AC074050.2, AC074138.1, AC074286.1, AC078882.1, AC079305.1, AC079305.3, AC079313.2, AC079447.1, AC079790.1, AC080013.5, AC083843.2, AC083880.1, AC084018.2, AC084125.1, AC087239.1, AC087276.2, AC087289.2, AC087388.1, AC087623.2, AC089998.4, AC090115.1, AC090527.3,
AC090559.2, AC090630.1, AC090844.2, AC090970.2, AC091133.3, AC091271.1, AC091564.2, AC092068.1, AC092119.2, AC092171.4, AC092431.1, AC092720.1, AC092944.1, AC093503.1, AC093512.1, AC093620.1, AC093702.1, AC093904.1, AC096649.1, AC098614.1, AC098934.4, AC099063.1, AC099508.1, AC099524.1, AC099811.5,
AC100778.3, AC103591.3, AC103724.3, AC104564.2, AC104662.2, AC106028.2, AC106745.1, AC110769.2, AC112236.2, AC112907.3, AC114271.1, AC114956.1, AC114956.3, AC115618.1, AC117394.2, AC118553.1, AC123595.1, AC125494.1, AC126763.1, AC127002.2, AC128687.2, AC130343.2, AC130371.1, AC132872.1, AC133550.3,
AC134349.1, AC134772.1, AC135050.5, AC135178.4, AC137630.3, AC138207.4, AC138393.3, AC139530.1, AC142472.1, AC242426.2, AC242426.3, AC243571.2, AC243585.2, AC245014.3, AC245052.1, AC245140.2, ACACA, ACAD9, ACADM, ACADSB, ACADVL, ACAP2, ACAT2, ACBD5, ACCS,
ACD, ACER2, ACHE, ACLY, ACO2, ACOT11, ACOT7, ACOX1, ACOX3, ACP1, ACSF3, ACTB, ACTG1, ACTMAP, ACTN1, ACTN1-DT, ACTN4, ACTR1B, ACTR2, ACTR3, ACTR3B, ACTR3C, ACTR8, ACVR1, ACVR2A,
ACVR2B, ACY1, ACYP2, ADA, ADAM15, ADAM22, ADAM9, ADAMTS10, ADAMTS3, ADAMTSL4, ADAP2, ADCK2, ADCK5, ADD1, ADGRA2, ADGRA3, ADGRE2, ADGRE3, ADGRF3, ADGRG1, ADGRL1, ADIPOR2, ADISSP, ADK, ADNP,
ADNP2, ADO, ADPRM, ADPRS, ADRA1B, ADRM1, AEBP1, AEBP2, AF111167.1, AF129075.2, AFF3, AFF4-DT, AFG1L, AFG2B, AFG3L1P, AFMID, AFTPH, AGA, AGBL2, AGBL3, AGBL5, AGBL5-AS1, AGFG1, AGGF1, AGK,
AGK-DT, AGO2, AGO3, AGPAT1, AGPS-DT, AGRN, AHCTF1, AHCY, AHCYL1, AHCYL2, AHDC1, AHI1, AHI1-DT, AHSA1, AHSA2P, AIDA, AIMP1, AIMP2, AK4, AK5, AK7, AK9, AKAP1, AKAP1-DT, AKAP10,
AKAP11, AKAP13, AKAP19, AKAP7, AKAP8, AKAP8L, AKAP9, AKIRIN1, AKIRIN2, AKT2, AL021878.2, AL022313.2, AL023806.1, AL031432.3, AL031665.2, AL031733.2, AL034428.1, AL034548.1, AL049597.2, AL109614.1, AL109811.4, AL118558.3, AL121944.1, AL133268.3, AL133346.1,
AL135905.1, AL136301.1, AL136980.1, AL136982.7, AL137009.1, AL137060.3, AL137802.2, AL137856.1, AL138762.1, AL138831.1, AL138831.2, AL138885.2, AL138966.2, AL138995.1, AL139099.4, AL139286.2, AL139288.1, AL139384.2, AL139424.1, AL157786.1, AL157813.1, AL157904.1, AL158152.2, AL158211.3, AL158817.1,
AL158832.1, AL158835.2, AL160291.1, AL160408.2, AL161668.4, AL161772.1, AL162258.2, AL163192.1, AL353622.2, AL353708.3, AL354892.1, AL355001.2, AL355075.4, AL355297.2, AL355490.2, AL356488.2, AL357078.1, AL357314.1, AL359182.1, AL359711.2, AL359878.1, AL360012.1, AL360270.3, AL365330.1, AL390866.1,
AL391069.1, AL391069.3, AL392046.1, AL445645.1, AL450442.1, AL451007.2, AL512380.2, AL512604.3, AL512625.2, AL512652.1, AL513211.1, AL583722.2, AL590714.1, AL590787.1, AL591845.1, AL592166.1, AL596094.1, AL627171.1, AL645941.3, AL662844.4, AL691403.2, AL731577.2, ALDH3A2, ALDH5A1, ALDOA,
ALG1, ALG10, ALG10B, ALG11, ALG13, ALG14, ALG2, ALG3, ALG5, ALG8, ALG9, ALKBH2, ALKBH5, ALKBH7, ALOX5, ALOXE3, ALS2, ALYREF, AMACR, AMD1, AMIGO2, AMMECR1L, AMN, AMN1, AMN1-AS1,
AMPD2, AMPD3, AMZ2, AMZ2P1, ANAPC1, ANAPC11, ANAPC13, ANAPC2, ANAPC5, ANAPC7, ANG, ANGEL2, ANGPT1, ANGPTL6, ANK1, ANKAR, ANKEF1, ANKHD1, ANKHD1-EIF4EBP3, ANKLE2, ANKMY1, ANKRA2, ANKRD10, ANKRD11, ANKRD12,
ANKRD13A, ANKRD13C, ANKRD13C-DT, ANKRD13D, ANKRD16, ANKRD17, ANKRD17-DT, ANKRD18B, ANKRD23, ANKRD24, ANKRD28, ANKRD36B, ANKRD39, ANKRD40, ANKRD44, ANKRD46, ANKRD49, ANKRD50, ANKRD52, ANKRD6, ANLN, ANO10, ANO6, ANO7, ANO8,
ANP32A, ANP32B, ANP32E, ANTKMT, ANTXR2, ANXA2R, ANXA2R-AS1, ANXA4, ANXA6, ANXA7, AOPEP, AP000547.3, AP000755.1, AP000769.2, AP000781.1, AP000892.1, AP001062.2, AP001107.2, AP001160.2, AP001160.3, AP001178.1, AP001267.1, AP001269.4, AP001412.1, AP001432.1,
AP001437.1, AP002478.2, AP003068.1, AP003068.3, AP003119.3, AP003717.1, AP004609.3, AP005329.3, AP1AR, AP1B1, AP1G1, AP1S1, AP1S2, AP2A1, AP2A2, AP2B1, AP2S1, AP3B1, AP3M1, AP3M2, AP3S1, AP3S2, AP4E1, AP4M1, AP4S1,
AP5S1, AP5Z1, APBA3, APBB3, APEH, APEX1, APH1A, APH1B, API5, APLP2, APMAP, APOBEC3C, APOBEC3D, APOLD1, APOM, APOO, APP, APP-DT, APPBP2, APPL1, APPL2, APTR, APTX, AQP1, AQR,
ARAP2, ARB2A, ARCN1, ARF1, ARF4, ARF6, ARFGAP2, ARFGEF1, ARFGEF1-DT, ARFGEF2, ARFRP1, ARG2, ARGLU1, ARHGAP1, ARHGAP11B-DT, ARHGAP15, ARHGAP21, ARHGAP22, ARHGAP25, ARHGAP26, ARHGAP27, ARHGAP32, ARHGAP45, ARHGAP5, ARHGAP9,
ARHGDIA, ARHGDIB, ARHGEF19, ARHGEF37, ARHGEF7, ARID1A, ARID1B, ARID2, ARID3B, ARID4A, ARID4B, ARID5A, ARIH1, ARIH2, ARIH2OS, ARK2N, ARL10, ARL13B, ARL14EP, ARL15, ARL16, ARL2, ARL2-SNX15, ARL4A, ARL6IP1,
ARL6IP6, ARL8B, ARMC10, ARMC3, ARMC5, ARMC6, ARMC8, ARMCX5, ARMCX5-GPRASP2, ARMH1, ARMH3, ARPC2, ARPC3, ARPC5, ARPC5L, ARPP19, ARRB1, ARRB2, ARRDC1, ARRDC1-AS1, ARRDC3, ARRDC3-AS1, ARRDC4, ARSG, ARSK,
ARV1, ASB1, ASB6, ASCC2, ASCC3, ASF1A, ASF1B, ASH1L, ASH2L, ASIC3, ASNS, ASNSD1, ASPSCR1, ASXL1, ATAD3A, ATAD3B, ATAD5, ATE1, ATF1, ATF5, ATF6-DT, ATF7IP, ATG10, ATG101, ATG12,
ATG13, ATG16L1, ATG16L2, ATG2A, ATG3, ATG4B, ATG4C, ATG4D, ATG5, ATG7, ATL1, ATL2, ATL3, ATM, ATMIN, ATN1, ATOSA, ATP10D, ATP11A, ATP13A1, ATP13A3, ATP13A4, ATP1A1, ATP1B2, ATP1B3,
ATP2A2, ATP2B1, ATP2B1-AS1, ATP2B4, ATP2C1, ATP5F1A, ATP5F1B, ATP5F1D, ATP5F1E, ATP5IF1, ATP5MC2, ATP5ME, ATP5MF, ATP5MF-PTCD1, ATP5MG, ATP5MJ, ATP5PB, ATP5PD, ATP5PF, ATP6AP1, ATP6AP1-DT, ATP6V0A1, ATP6V0B, ATP6V0C, ATP6V0D1,
ATP6V0D1-DT, ATP6V0E2, ATP6V1B2, ATP6V1D, ATP6V1G1, ATP6V1H, ATP7A, ATP7B, ATP8B2, ATP9B, ATR, ATRAID, ATRN, ATRNL1, ATXN1, ATXN10, ATXN2, ATXN2-AS, ATXN2L, ATXN7, ATXN7L2, ATXN7L3, AUH, AUNIP, AURKA,
AURKAIP1, AURKB, AUTS2, AVEN, AVL9, AVPI1, AXDND1, AZI2, AZIN1, B2M, B3GALNT1, B3GALNT2, B3GALT9, B3GAT3, B3GNT2, B3GNT5, B4GALT5, B4GALT6, B4GALT7, BACC1, BAG4, BAG5, BAG6, BAHCC1, BAIAP2,
BAIAP2-DT, BANF1, BANK1, BANP, BAP1, BASP1-AS1, BATF3, BAZ1A, BAZ1A-AS1, BAZ1B, BBIP1, BBLN, BBS10, BBS12, BBS2, BBS4, BBX, BCAR3, BCAS3, BCAS4, BCAT1, BCDIN3D, BCDIN3D-AS1, BCKDHA, BCL2L1,
BCL2L13, BCL3, BCL6, BCL7B, BCL9, BDNF-AS, BECN1, BEND3, BEND6, BEST1, BFAR, BICD1, BICD2, BICRAL, BID, BIK, BIN1, BIRC2, BIRC5, BIVM, BKGD, BLCAP, BLM, BLOC1S1, BLOC1S3,
BLOC1S5, BLOC1S5-TXNDC5, BLOC1S6, BLTP2, BLTP3B, BLTP3B-DT, BLZF1, BMAL2, BMF, BMI1, BMP2K, BMP2K-DT, BMPR1A, BMS1, BMS1P4, BMS1P4-AGAP5, BNIP1, BNIP2, BNIP3, BOD1, BOD1L1, BOLA1, BOLA3, BOLA3-DT, BORCS5,
BORCS8, BPNT1, BPNT2, BPTF, BRAF, BRAP, BRAT1, BRCA1, BRCA2, BRCC3, BRD2, BRD3, BRD7, BRD9, BRF1, BRF2, BRIX1, BRK1, BRMS1, BROX, BRPF1, BRPF3, BRWD1, BSCL2, BSG,
BTAF1, BTBD1, BTBD19, BTBD3, BTBD7, BTD, BTF3, BTF3L4, BTG1, BTG3, BTK, BTNL12P, BTRC, BUB1, BUD23, BUD31, BX255925.1, BX284668.6, BX323046.1, BYSL, BZW1, BZW1-AS1, C10orf143, C10orf88, C10orf95-AS1,
C11orf21, C11orf24, C11orf58, C11orf68, C11orf71, C11orf98, C12orf57, C12orf60, C12orf76, C14orf39, C15orf61, C16orf46, C16orf54, C16orf86, C17orf100, C17orf67, C17orf75, C18orf32, C19orf25, C19orf38, C19orf47, C19orf48P, C19orf53, C1orf105, C1orf122,
C1orf198, C1orf220, C1orf35, C1orf56, C1orf74, C1QBP, C1QTNF6, C1RL, C2, C21orf58, C22orf46P, C2CD3, C2CD5, C2orf15, C2orf42, C2orf68, C2orf92, C3orf38, C3orf86P, C4orf33, C4orf36, C5, C5AR1, C5orf24, C5orf34,
C6orf120, C6orf136, C6orf62, C6orf89, C7orf25, C8G, C8orf33, C8orf44, C8orf76, C8orf88, C9, C9orf163, C9orf43, C9orf78, C9orf85, CA13, CA2, CAAP1, CAB39, CAB39L, CABIN1, CABLES1, CABLES2, CACHD1, CACNA2D4,
CACNB4, CACUL1, CACYBP, CAGE1, CALCOCO1, CALHM6, CALM1, CALM2, CALM3, CALN1, CAMK1D, CAMLG, CAMTA1, CAND1, CANX, CAP1, CAPN12, CAPN14, CAPN15, CAPN2, CAPN3, CAPN5, CAPRIN1, CAPRIN2, CAPZA1,
CAPZB, CARD14, CARD8, CARHSP1, CARHSP1-DT, CARM1, CARMIL1, CARNMT1, CARS1, CARS2, CASC3, CASKIN2, CASP6, CAST, CASTOR1, CATSPER2P1, CATSPERD, CAV2, CAV2-DT, CBFA2T3, CBFB, CBLL1, CBLL1-AS1, CBLN3, CBR4,
CBX1, CBX2, CBX3, CBX3P2, CBX5, CBY1, CC2D2B, CCAR1, CCAR2, CCDC102A, CCDC102B, CCDC106, CCDC112, CCDC117, CCDC121, CCDC122, CCDC124, CCDC13, CCDC14, CCDC142, CCDC146, CCDC148, CCDC15, CCDC157, CCDC163,
CCDC170, CCDC171, CCDC174, CCDC18, CCDC183, CCDC186, CCDC187, CCDC191, CCDC25, CCDC3, CCDC30, CCDC40, CCDC42, CCDC43, CCDC47, CCDC51, CCDC59, CCDC6, CCDC61, CCDC62, CCDC66, CCDC7, CCDC71, CCDC77, CCDC83,
CCDC88A, CCDC88C, CCDC90B, CCDC91, CCDC97, CCHCR1, CCL3L3, CCM2, CCNA1, CCNB2, CCND1, CCND2, CCND3, CCNDBP1, CCNE2, CCNG1, CCNG2, CCNH, CCNI, CCNK, CCNL1, CCNL2, CCNT1, CCNT2, CCR5AS,
CCRL2, CCSAP, CCSER1, CCSER2, CCT2, CCT4, CCT6B, CCT6P3, CCT7, CCT8, CCZ1P1, CD109-AS1, CD164, CD247, CD27-AS1, CD274, CD2AP, CD2BP2, CD300LG, CD36, CD44, CD47, CD55, CD63, CD63-AS1,
CD68, CD72, CD81-AS1, CD83, CD99, CDC14A, CDC14B, CDC16, CDC20, CDC23, CDC25A, CDC25C, CDC26, CDC27, CDC34, CDC37, CDC37L1, CDC40, CDC42, CDC42SE1, CDC42SE2, CDC6, CDC73, CDCA3, CDCA5,
CDCA7, CDCA7L, CDH13-AS2, CDHR2, CDIP1, CDK11A, CDK11B, CDK12, CDK13, CDK16, CDK17, CDK19, CDK2, CDK20, CDK4, CDK5RAP1, CDK5RAP2, CDK9, CDKL1, CDKL3, CDKN1B, CDKN2AIP, CDKN2C, CDNF, CDPF1,
CDR2, CDS2, CDV3, CDYL, CDYL-AS1, CEBPB-AS1, CEBPG, CEBPZ, CELF1, CELF2, CELF6, CENPA, CENPB, CENPBD1P, CENPF, CENPK, CENPL, CENPM, CENPQ, CENPS, CENPS-CORT, CENPT, CENPU, CEP126, CEP128,
CEP135, CEP162, CEP164, CEP170, CEP19, CEP250, CEP295, CEP43, CEP44, CEP57, CEP57L1, CEP63, CEP68, CEP78, CEP83, CEP83-DT, CEP95, CERS2, CERS4, CERS5, CERS6, CES2, CETN2, CETN3, CETN3-AS1,
CFAP119, CFAP20, CFAP210, CFAP298, CFAP298-TCP10L, CFAP36, CFAP410, CFAP418, CFAP43, CFAP54, CFAP61, CFAP68, CFAP69, CFAP97, CFAP99, CFL1, CFL1P1, CFLAR, CFLAR-AS1, CGGBP1, CGRRF1, CHAC1, CHAMP1, CHCHD1, CHCHD3,
CHCHD4, CHCHD5, CHCT1, CHD1, CHD1L, CHD2, CHD3, CHD8, CHD9, CHFR, CHIC2, CHID1, CHLSN, CHML, CHMP1A, CHMP1B, CHMP3, CHMP4A, CHMP6, CHMP7, CHP1, CHPF, CHPT1, CHRAC1, CHST10,
CHST11, CHSY1, CHTF8, CHURC1, CHURC1-FNTB, CIAO1, CIAO2A, CIAO2B, CIAO3, CIAPIN1, CIC, CIDECP1, CIMIP5, CIMIP6, CINP, CIP2A, CIPC, CIRBP, CISD2, CITED2, CIZ1, CKAP2, CKAP2-DT, CKAP2L, CKS1B,
CKS2, CLASP1, CLASP2, CLASRP, CLCC1, CLCN3, CLCN7, CLDN1, CLDN14-AS1, CLDN16, CLEC4OP, CLIC1, CLINT1, CLK2, CLK4, CLN5, CLN6, CLNS1A, CLP1, CLPB, CLPP, CLTB, CLTC, CLUH, CLYBL,
CMC1, CMC2, CMC4, CMKLR2, CMPK1, CMPK2, CMTM3, CMTM6, CMTM7, CNBP, CNGA4, CNIH2, CNN2, CNNM2, CNOT11, CNOT2, CNOT3, CNOT6, CNOT6L, CNOT8, CNOT9, CNP, CNPPD1, CNPY2, CNPY4,
CNRIP1, CNTLN, CNTRL, CNTROB, COA1, COA4, COA5, COA6, COA6-AS1, COA7, COA8, COASY, COG2, COG4, COG5, COG6, COG8, COIL, COL1A1, COL4A1, COL6A4P1, COMMD1, COMMD10, COMMD5, COMMD7,
COMT, COMTD1, COP1, COPA, COPB1, COPB2, COPB2-DT, COPE, COPRS, COPS2, COPS3, COPS4, COPS5, COPS7A, COPS7B, COPS9, COPZ1, COQ10A, COQ10B, COQ2, COQ4, COQ5, COQ6, COQ7, COQ7-DT,
COQ8A, COQ8B, COQ9, CORO1A, CORO1B, CORO1C, CORO2A, CORO6, CORO7, COX10, COX10-DT, COX14, COX15, COX17, COX19, COX20, COX5A, COX5B, COX6C, COX7C, CPAMD8, CPAP, CPD, CPEB2, CPEB2-DT,
CPEB3, CPEB4, CPED1, CPLANE1, CPNE4, CPNE7, CPQ, CPSF4, CPSF7, CPT2, CPVL, CPVL-AS2, CRACDL, CRACR2A, CRADD, CRAT, CRBN, CRCP, CREB5, CREBL2, CREBRF, CREBZF, CREG1, CRELD2, CREM,
CRIM1, CRIM1-DT, CRIP2, CRK, CRLF2, CRLF3, CRLS1, CRNKL1, CROCCP2, CROCCP3, CRTAP, CRTC2, CRTC3-AS1, CRY2, CRYBB2, CRYL1, CRYZL1, CSAD, CSE1L-DT, CSGALNACT2, CSGALNACT2-DT, CSK, CSKMT, CSNK1A1, CSNK1D,
CSNK1E, CSNK1G1, CSNK1G2, CSNK2B, CSPP1, CSRNP1, CSRNP2, CSTF1, CSTF2T, CTBP2, CTC1, CTDNEP1, CTDP1, CTDP1-DT, CTDSP1, CTDSP2, CTDSPL2, CTNNAL1, CTNNB1, CTNNBIP1, CTPS1, CTSD, CTSS, CTTN, CUL1,
CUL2, CUL4A, CUL4B, CUL5, CUL9, CUTALP, CUTC, CUX1, CWC22, CWC25, CWF19L1, CXCR4, CXorf58, CXXC1, CXXC4, CXXC5, CXXC5-AS1, CYB561A3, CYB561D2, CYB5A, CYB5B, CYB5D1, CYB5D2, CYB5R1, CYB5R4,
CYB5R5, CYBA, CYBC1, CYBRD1, CYC1, CYCS, CYFIP2, CYLD, CYP20A1, CYP2R1, CYP4V2, CYP51A1, CYP51A1-AS1, CYREN, CYRIB, CYSLTR1, CYTH2, DAB1, DAB2, DACT1, DAD1, DAG1, DALRD3, DAP-DT, DAP3,
DARS1, DARS1-AS1, DARS2, DAXX, DAZAP2, DBF4, DBIL5P, DBNDD1, DBNDD2, DBP, DBR1, DBT, DCAF12, DCAF15, DCAF6, DCLRE1A, DCLRE1C, DCP1A, DCPH1, DCTD, DCTN1, DCTN6, DCTN6-DT, DCTPP1, DCUN1D1,
DCUN1D2, DCUN1D4, DCUN1D5, DCXR, DCXR-DT, DDB1, DDC, DDHD1, DDHD1-DT, DDI2, DDIAS, DDIT3, DDIT4-AS1, DDRGK1, DDX1, DDX17, DDX19A-DT, DDX19B, DDX23, DDX31, DDX39A, DDX39B, DDX39B-AS1, DDX3X, DDX3Y,
DDX42, DDX47, DDX49, DDX5, DDX50, DDX52, DDX54, DDX55, DDX59, DDX59-AS1, DDX6, DDX60L, DEAF1, DECR2, DEDD2, DEF6, DEGS1, DEK, DELE1, DENND1A, DENND1B, DENND1C, DENND2D, DENND4B, DENND4C,
DENND5B, DENND5B-AS1, DENND6A, DENND6A-DT, DEPDC1B, DEPDC4, DEPDC5, DERL1, DERL2, DERL3, DESI1, DESI2, DET1, DEXI, DFFA, DGAT1, DGKA, DGKE, DGKZ, DGLUCY, DHDDS, DHFR, DHFR2, DHPS, DHRS12,
DHRS4L1, DHRS7, DHRS9, DHTKD1, DHX15, DHX16, DHX29, DHX30, DHX32, DHX36, DHX37, DHX38, DHX40, DHX58, DHX9, DIAPH1, DIAPH2, DICER1-AS1, DIDO1, DIP2A, DIP2B, DIS3, DIS3L2, DKC1, DKFZP434A062,
DLAT, DLEU2, DLG1, DLG4, DLGAP1-AS6, DLGAP4, DLGAP4-AS1, DLL1, DLST, DLX2, DLX2-DT, DLX6, DMAC2, DMAC2L, DMAP1, DMC1, DMGDH, DMRTA2, DMTF1-AS1, DMWD, DMXL2, DNAAF10, DNAAF11, DNAAF19, DNAAF5,
DNAH7, DNAI1, DNAI4, DNAI7, DNAJA1, DNAJA2, DNAJA2-DT, DNAJA3, DNAJA4, DNAJA4-DT, DNAJB1, DNAJB12, DNAJB14, DNAJB2, DNAJB4, DNAJB5, DNAJB5-DT, DNAJB6, DNAJB9, DNAJC1, DNAJC10, DNAJC11, DNAJC14, DNAJC17, DNAJC2,
DNAJC22, DNAJC3, DNAJC3-DT, DNAJC30, DNAJC6, DNAJC7, DNAJC9, DNAJC9-AS1, DNAL1, DNASE1, DNASE2, DNHD1, DNLZ, DNM1, DNM1L, DNM2, DNM3, DNMBP, DNMT1, DNMT3A, DNMT3B, DNPH1, DNTTIP1, DOCK4, DOCK7,
DOCK7-DT, DOCK8, DOHH, DOLK, DONSON, DOT1L, DPCD, DPF1, DPH6, DPH6-DT, DPM1, DPM2, DPP3, DPP4, DPP8, DPP9, DPY19L2, DPY19L2P2, DPY19L2P3, DPY19L3, DPY19L3-DT, DPY19L4, DPY30, DPYSL2, DR1,
DRAM1, DRAP1, DRC8, DRC9, DRG2, DSCC1, DSE, DSG2, DST, DSTYK, DTD1, DTD2, DTL, DTNB, DTNBP1, DTWD1, DTWD2, DTYMK, DUS1L, DUS2, DUS3L, DUSP10, DUSP12, DUSP22, DUSP4,
DUSP6, DUT, DUT-AS1, DVL1, DVL2, DXO, DYNC1H1, DYNC1LI1, DYNC1LI2, DYNC1LI2-DT, DYNC2H1, DYNC2I1, DYNC2I2, DYNLL2-DT, DYNLRB1, DYNLRB2, DYNLT2, DYNLT2B, DYNLT4, DYRK1A, DYRK2, DYRK3, DYRK3-AS1, DZIP3, E2F2,
E2F3, E2F4, E2F5, E2F6, E2F7, E2F8, E4F1, EAF2, EARS2, EBAG9, EBF2, EBLN3P, EBNA1BP2, ECE1, ECE2, ECEL1, ECHDC1, ECHDC2, ECI2, ECI2-DT, ECSIT, ECT2, EDC4, EDEM1, EDF1,
EDRF1, EDRF1-DT, EEA1, EED, EEF1A1, EEF1A1P23, EEF1AKMT3, EEF1B2, EEF1E1, EEF2, EEF2K, EEFSEC, EEIG2, EFCAB11, EFCAB14, EFCAB7, EFHB, EFHC1, EFHC2, EFHD2, EFL1, EFTUD2, EGFL7, EGLN1, EGOT,
EGR3, EHBP1, EHBP1-AS1, EHD1, EHD3, EHD4, EHMT1, EHMT2, EI24, EID1, EIF1, EIF1AD, EIF1AX, EIF1B, EIF2AK1, EIF2B1, EIF2B2, EIF2B4, EIF2B5, EIF2D, EIF2S1, EIF2S3, EIF3B, EIF3D, EIF3E,
EIF3F, EIF3M, EIF4A1, EIF4A2, EIF4B, EIF4E, EIF4ENIF1, EIF4G1, EIF4G2, EIF5, EIF5A, EIF6, ELAC1, ELAPOR2, ELAVL1, ELF1, ELF2, ELF4, ELK1, ELK3, ELL, ELL3, ELMO1, ELOA, ELOA-AS1,
ELOB, ELOC, ELOVL1, ELP1, ELP2, ELP3, ELP5, ELP6, EMC1-AS1, EMC10, EMC3, EMC4, EMC7, EMC8, EMD, EME1, EME2, EMG1, EMG1-1, EMID1, EML3, EML6, EMSY-DT, ENC1, ENDOG,
ENDOV, ENKD1, ENKUR, ENO1, ENO1-AS1, ENO3, ENOPH1, ENOSF1, ENPP2, ENPP3, ENSA, ENSG00000004866, ENSG00000064489, ENSG00000100101, ENSG00000105793, ENSG00000111671, ENSG00000112541, ENSG00000115239, ENSG00000119812, ENSG00000120709, ENSG00000140650, ENSG00000141858, ENSG00000142539, ENSG00000144455, ENSG00000144785,
ENSG00000148362, ENSG00000151327, ENSG00000151611, ENSG00000152926, ENSG00000154874, ENSG00000156273, ENSG00000158169, ENSG00000159216, ENSG00000159239, ENSG00000163156, ENSG00000163602, ENSG00000164053, ENSG00000165121, ENSG00000166272, ENSG00000167774, ENSG00000168852, ENSG00000169093, ENSG00000170919, ENSG00000171570, ENSG00000174840, ENSG00000176124, ENSG00000176659, ENSG00000177337, ENSG00000178636, ENSG00000180385,
ENSG00000181135, ENSG00000181222, ENSG00000182621, ENSG00000186301, ENSG00000186854, ENSG00000188002, ENSG00000188185, ENSG00000188223, ENSG00000188365, ENSG00000196605, ENSG00000197182, ENSG00000197536, ENSG00000197912, ENSG00000197943, ENSG00000198211, ENSG00000200084, ENSG00000203321, ENSG00000203441, ENSG00000203497, ENSG00000203546, ENSG00000203709, ENSG00000203761, ENSG00000203804, ENSG00000205534, ENSG00000206417,
ENSG00000211673, ENSG00000212127, ENSG00000212978, ENSG00000213160, ENSG00000213888, ENSG00000213904, ENSG00000214145, ENSG00000214347, ENSG00000214439, ENSG00000215158, ENSG00000215790, ENSG00000215838, ENSG00000215878, ENSG00000216740, ENSG00000220804, ENSG00000221406, ENSG00000223473, ENSG00000223478, ENSG00000223508, ENSG00000223546, ENSG00000223635, ENSG00000223745, ENSG00000223797, ENSG00000223867, ENSG00000223897,
ENSG00000224032, ENSG00000224063, ENSG00000224086, ENSG00000224128, ENSG00000224157, ENSG00000224358, ENSG00000224467, ENSG00000224616, ENSG00000224647, ENSG00000224786, ENSG00000224988, ENSG00000225039, ENSG00000225264, ENSG00000225513, ENSG00000225779, ENSG00000225938, ENSG00000226200, ENSG00000226419, ENSG00000226435, ENSG00000226803, ENSG00000226856, ENSG00000226864, ENSG00000227028, ENSG00000227398, ENSG00000227540,
ENSG00000227543, ENSG00000227671, ENSG00000227775, ENSG00000228043, ENSG00000228144, ENSG00000228175, ENSG00000228201, ENSG00000228242, ENSG00000228274, ENSG00000228288, ENSG00000228293, ENSG00000228323, ENSG00000228393, ENSG00000228506, ENSG00000228624, ENSG00000228801, ENSG00000228917, ENSG00000229249, ENSG00000229388, ENSG00000229539, ENSG00000229766, ENSG00000229785, ENSG00000229862, ENSG00000229931, ENSG00000229947,
ENSG00000229989, ENSG00000230021, ENSG00000230091, ENSG00000230155, ENSG00000230185, ENSG00000230500, ENSG00000230530, ENSG00000230641, ENSG00000230658, ENSG00000230955, ENSG00000231160, ENSG00000231294, ENSG00000231304, ENSG00000231584, ENSG00000231770, ENSG00000231808, ENSG00000231856, ENSG00000232065, ENSG00000232098, ENSG00000232104, ENSG00000232504, ENSG00000232912, ENSG00000233058, ENSG00000233108, ENSG00000233483,
ENSG00000233547, ENSG00000233730, ENSG00000233797, ENSG00000233806, ENSG00000233996, ENSG00000234233, ENSG00000234509, ENSG00000234816, ENSG00000235042, ENSG00000235084, ENSG00000235159, ENSG00000235214, ENSG00000235371, ENSG00000235944, ENSG00000236008, ENSG00000236021, ENSG00000236085, ENSG00000236153, ENSG00000236248, ENSG00000236269, ENSG00000236617, ENSG00000236677, ENSG00000237004, ENSG00000237054, ENSG00000237301,
ENSG00000237753, ENSG00000237980, ENSG00000238123, ENSG00000238287, ENSG00000239445, ENSG00000239523, ENSG00000239911, ENSG00000239985, ENSG00000240050, ENSG00000240063, ENSG00000240790, ENSG00000241990, ENSG00000242242, ENSG00000242337, ENSG00000242390, ENSG00000243024, ENSG00000243501, ENSG00000243766, ENSG00000244036, ENSG00000244513, ENSG00000244573, ENSG00000244627, ENSG00000244879, ENSG00000245059, ENSG00000245322,
ENSG00000245330, ENSG00000245526, ENSG00000245552, ENSG00000245694, ENSG00000245904, ENSG00000245910, ENSG00000246323, ENSG00000246560, ENSG00000246877, ENSG00000246889, ENSG00000247199, ENSG00000247373, ENSG00000247699, ENSG00000247735, ENSG00000248161, ENSG00000248275, ENSG00000248334, ENSG00000248503, ENSG00000248587, ENSG00000248925, ENSG00000249069, ENSG00000249085, ENSG00000249353, ENSG00000249673, ENSG00000249741,
ENSG00000249846, ENSG00000249898, ENSG00000250061, ENSG00000250243, ENSG00000250299, ENSG00000250344, ENSG00000250519, ENSG00000250600, ENSG00000250622, ENSG00000250644, ENSG00000250666, ENSG00000251015, ENSG00000251131, ENSG00000251301, ENSG00000251322, ENSG00000251396, ENSG00000251445, ENSG00000251521, ENSG00000252211, ENSG00000253320, ENSG00000253549, ENSG00000253553, ENSG00000253603, ENSG00000253631, ENSG00000253720,
ENSG00000253917, ENSG00000254027, ENSG00000254333, ENSG00000254363, ENSG00000254483, ENSG00000254635, ENSG00000254678, ENSG00000254687, ENSG00000254699, ENSG00000254732, ENSG00000254762, ENSG00000254854, ENSG00000254860, ENSG00000254979, ENSG00000255073, ENSG00000255136, ENSG00000255139, ENSG00000255145, ENSG00000255198, ENSG00000255234, ENSG00000255254, ENSG00000255292, ENSG00000255326, ENSG00000255432, ENSG00000255444,
ENSG00000255507, ENSG00000255508, ENSG00000255513, ENSG00000255517, ENSG00000255568, ENSG00000255663, ENSG00000255872, ENSG00000255921, ENSG00000256028, ENSG00000256030, ENSG00000256206, ENSG00000256407, ENSG00000256500, ENSG00000256591, ENSG00000256594, ENSG00000256632, ENSG00000256646, ENSG00000256825, ENSG00000256861, ENSG00000256950, ENSG00000256966, ENSG00000257135, ENSG00000257252, ENSG00000257327, ENSG00000257433,
ENSG00000257545, ENSG00000257800, ENSG00000257839, ENSG00000257921, ENSG00000258017, ENSG00000258101, ENSG00000258186, ENSG00000258285, ENSG00000258311, ENSG00000258325, ENSG00000258384, ENSG00000258446, ENSG00000258655, ENSG00000258674, ENSG00000258777, ENSG00000258790, ENSG00000258957, ENSG00000258982, ENSG00000259053, ENSG00000259054, ENSG00000259066, ENSG00000259080, ENSG00000259088, ENSG00000259164, ENSG00000259171,
ENSG00000259238, ENSG00000259251, ENSG00000259319, ENSG00000259349, ENSG00000259424, ENSG00000259467, ENSG00000259577, ENSG00000259595, ENSG00000259641, ENSG00000259675, ENSG00000259685, ENSG00000259687, ENSG00000259784, ENSG00000259788, ENSG00000259826, ENSG00000259843, ENSG00000259867, ENSG00000259943, ENSG00000260000, ENSG00000260007, ENSG00000260093, ENSG00000260101, ENSG00000260103, ENSG00000260148, ENSG00000260170

Factor: MLLT3 (MLLT3 super elongation complex subunit)
